Organism: Rattus norvegicus
Source: miEAA, GO Annotations indirect mature

microRNAs (14):
rno-miR-30b-5p, rno-miR-181a-5p, rno-miR-21-5p, rno-miR-30c-5p, rno-miR-15b-5p, rno-miR-29b-3p, rno-miR-34a-5p, rno-miR-16-5p, rno-miR-124-3p, rno-miR-30a-5p, rno-miR-222-3p, rno-miR-193b-3p, rno-miR-1-3p, rno-miR-29a-3p

microRNA set: protease binding (GO:0002020)
